Organism: Homo sapiens
Source: Enrichr library BioPlex 2017
Set type: proteins that physically interact with the named protein or belong to its complex
Resource: http://bioplex.hms.harvard.edu/

Genes (35):
NDUFB4 NDUFV1 NDUFA3 NDUFB8 ACAD9 NDUFAF1 NDUFS4 MT-ND1 NDUFB1 NDUFC2 NDUFS8 NDUFS2 NDUFA9 NDUFS7 NDUFB6 NDUFB5 NDUFB3 NDUFS6 TMEM126B NDUFS5 DNAJC30 NDUFA6 NDUFV3 MT-ND4 NDUFB9
NDUFA7 NDUFA2 NDUFA12 NDUFV2 NDUFS1 NDUFB7 NDUFS3 NDUFA10 MT-ND5 NDUFB10

Gene list: NDUFB11
